# positive regulation of heart growth

Organism: Bos taurus
Source: Gene Ontology annotations
Aspect: biological process
Evidence codes: IEA electronic annotation

Any process that increases the rate or extent of heart growth. Heart growth is the increase in size or mass of the heart.

Genes annotated directly (1):
- PROX1 (prospero homeobox 1): involved in, IEA

Further genes annotated to more specific terms (10):
BMP10, EDN1, FGF2, IGF1, MEF2C, NOTCH1, TBX2, TBX20, YAP1, ZFPM2

Identifier: GO:0060421
Parent terms: is a positive regulation of organ growth; is a regulation of heart growth
Regulates: positively regulates heart growth
Child terms with annotated genes: positive regulation of cardiac muscle tissue growth (10)
